GO term: extrinsic component of mitochondrial inner membrane
Species: Aspergillus nidulans FGSC A4
Database: Gene Ontology annotations
Description: The component of mitochondrial inner membrane consisting of gene products and protein complexes that are loosely bound to one of its surfaces, but not integrated into the hydrophobic region.
Identifier: GO:0031314
Parent terms: is a extrinsic component of organelle membrane; part of mitochondrial inner membrane
Aspect: cellular component
Evidence codes: IEA electronic annotation

Genes annotated directly: located in, IEA (5):
- ANIA_01743 (2-hexaprenyl-6-methoxy-1,4-benzoquinone methyltransferase)
- ANIA_01999 (3-demethylubiquinone-9 3-methyltransferase)
- coq4 (ubiquinone biosynthesis protein COQ4)
- COQ6
- COQ7
